# SYK Inhibitor IV (BAY 61-3606)

Organism: Homo sapiens
Source: DSigDB
Evidence: kinase inhibitor profiling, MRC panel

Targets (3):
- INSR (insulin receptor): 11.0% of control activity at 10.00uM
- PRKD1 (protein kinase D1): 9.0% of control activity at 10.00uM
- MAP4K2 (mitogen-activated protein kinase kinase kinase kinase 2): 8.0% of control activity at 0.20uM; 5.0% of control activity at 1.00uM
